positive regulation of cartilage development (GO:0061036)
Rattus norvegicus, miEAA, GO Annotations indirect mature

microRNAs (3):
rno-miR-101a-3p, rno-miR-494-3p, rno-miR-99a-5p
